GO term: sucrose alpha-glucosidase activity
Species: Candida parapsilosis CDC317
Database: Gene Ontology annotations
Description: Catalysis of the reaction: sucrose + H2O = alpha-D-glucose + beta-D-fructose.
Identifier: GO:0004575
Synonyms: sucrose alpha-D-glucohydrolase activity
Parent terms: is a beta-fructofuranosidase activity; is a alpha-glucosidase activity
Aspect: molecular function
Evidence codes: IEA electronic annotation

Genes annotated directly (1):
- CPAR2_400770 (alpha-glucosidase): enables, IEA
